Set: hsa-miR-1227
Species: Homo sapiens
Database: Harmonizome dataset TargetScan Predicted Nonconserved microRNA Targets
Description: microRNA 1227. microRNAs (miRNAs) are short (20-24 nt) non-coding RNAs that are involved in post-transcriptional regulation of gene expression in multicellular organisms by affecting both the stability and translation of mRNAs. miRNAs are transcribed by RNA polymerase II as part of capped and polyadenylated primary transcripts (pri-miRNAs) that can be either protein-coding or non-coding. The primary transcript is cleaved by the Drosha ribonuclease III enzyme to produce an approximately 70-nt stem-loop precursor miRNA (pre-miRNA), which is further cleaved by the cytoplasmic Dicer ribonuclease to generate the mature miRNA and antisense miRNA star (miRNA*) products. The mature miRNA is incorporated into a RNA-induced silencing complex (RISC), which recognizes target mRNAs through imperfect base pairing with the miRNA and most commonly results in translational inhibition or destabilization of the target mRNA. The RefSeq represents the predicted microRNA stem-loop. [provided by RefSeq, Sep 2009] (NCBI Entrez Gene Database, 100302283)
Link: http://www.targetscan.org/cgi-bin/targetscan/vert_70/targetscan.cgi?mirg=hsa-miR-1227
Set type: microRNA
Association: target gene-microRNA associations predicted using nonconserved miRNA seed sequences
Measurement: association by computational motif search

Genes (410):
PANK2 TRIM32 SACK1H AKAP14 KLHL13 ACBD7 OXA1L TMEM212 OSBPL3 NFKBIZ GSG1 NEXN ZNF107 ODF2L CLGN DNAAF6 GPLD1 MMRN1 PPP4R1 CDC7 RAB4A ZFYVE27 LRP10 KLK13 RUBCN
HTR2A AASS ESR1 GLB1L3 CAMK4 ZNF76 YIPF1 XAF1 MARVELD2 FAM241B TRIM37 SRRM4 ZNF766 FGD3 ZMYND11 MCM6 UNC80 TOM1L1 RASEF ZNF594 HBS1L CFAP206 RPP30 UBE2G2 FBXL4
CYTIP DNPEP RMDN2 TRPV1 ZPBP2 TBC1D5 NUCB1 FRY NDUFV3 FAM204A MMAA XRCC2 GAGE1 CACHD1 TMEM221 HTR1D TMEM140 SLC22A9 LDHAL6A ZFYVE16 SULT1E1 OR7D2 MRFAP1L1 CX3CR1 PRDM14
EXOC2 ZNF561 PATE2 CCDC9B ADAMTS16 CLEC7A NDUFAF8 NOTCH2NLA PNMA2 MRPL42 VAMP1 BRI3 METTL2A PIAS3 TCN2 MRRF NOD1 ACTR10 SART1 KREMEN1 SPOCK2 SIGLEC14 HECA ATP6V1E1 PCDHA9
TEX15 MS4A1 VSIG4 ACP5 VSTM4 FLT4 SLC12A8 IGSF9B IAPP ZFP3 GGA3 ATRN MMACHC DMBX1 RTCA MIS12 ACAD11 SLC66A1 BPHL BLTP3A PLEKHA5 RTN4IP1 PLAC4 PBOV1 DEF8
C16orf54 NEURL4 HEATR3 PHC1 ZNF483 KIF3A CTNNA2 FRG2 FHAD1 EIF4ENIF1 MYADML2 EIF2AK4 FRG2C SGCA SEPHS1 NEK2 DHTKD1 ELOC ARPC4-TTLL3 PIN4 EIF3I PODNL1 TENM3 CDH23 AKAP5
SLX4 TMEM51 GFER MCM8 HOXD3 EBF4 PHC2 ALKBH4 ZNF502 HCST CAMK1D SLURP1 TTLL3 ALDH16A1 RNF213 PPFIBP1 PXMP4 C9orf78 CPS1 COX20 PON3 HSPA6 C5 TCEAL1 PM20D2
GDF5 LYRM9 ZBED8L CHST5 FFAR2 FNBP1L MRPL30 DNAH11 KMT2A ZNF562 FAM120C SHTN1 LIMS2 UBL4A DNAJC10 ZC3H18 MTRNR2L5 IL17REL PROSER2 PEF1 AP1S3 UQCR11 WDR4 FMNL2 UBE3A
INIP POPDC1 CFAP91 TMBIM4 LNX2 B4GALT1 C21orf58 HCAR1 DCAF12L2 FOXP2 ZNF813 PCDHB9 SUV39H2 RPL32 ASCC3 ZBED3 KIF11 TRIM65 TSTD3P SLC2A6 RASA4 CYB561 PLEKHA6 ABHD15 ORC4
ZNF526 FAM169BP CYBC1 SNX21 NIPAL1 SPTLC3 TRAF6 LYRM2 STMP1 SAMD10 PECR DCAF1 JMJD6 CYP2U1 COXFA4L2 CASP14 PLVAP TARP MAB21L3 HJURP PCDHB16 ALDH5A1 ITFG2 EXO5 CFAP61
RER1 GLRB OPA3 NKD1 FAM47E ZNF568 ASCL4 RAD1 DTNB KIRREL1 P3H4 TAAR5 MFN2 PNMT KNG1 KCNMA1 ZNF705D SNAPC3 ZNF705A DIP2C FGD4 PDE5A ELAPOR2 E2F4 GGT6
PTGR2 PLCG1 RALA ZNF490 PRRT3 GBP6 LRRC55 MAU2 FCRL1 CENPL IL1R1 TNIP3 PNPLA3 MRAP2 DYNLT1 NLE1 BEND4 CSF2RB POFUT1 TMEM235 HSPA12B BCAS1 CTSB CHST15 VPS45
LRRC10 FARP2 ZNF250 PPL MKNK1 RBBP4 ALG1 PCSK1 CXCR6 SUSD4 ST6GALNAC2 CCDC82 RAI1 C2orf72 MTPAP GPX8 SHISAL1 KRABD4 ITGAL TMTC1 ATMIN SRSF10 MAP7D3 SEC31B PPP6R3
PRR27 MSMO1 BLOC1S5 AARS2 ACTR1B DGKB KIF17 NAIP OGFOD1 TNFRSF11A MYORG HMBOX1 ZNF708 FHDC1 SKIDA1 RUBCNL CD59 PHETA1 ZMYM5 XRCC3 RPS24 ZNF619 WSCD2 MISP DPYSL5
CST9 TCTA ZKSCAN3 NUP62 SSR3 GPR83 STX12 SNRPD3 CRYBG1 TMEM167A SEZ6L MPPED1 WASF3 RMDN1 COMT GOLGA3 ZBTB1 GCM1 ARAP2 RELL1 ZNF451 DIXDC1 PNKD BIRC5 NF2
CFAP161 RBM3 KLK2 ZYG11A SLC35E1 COL17A1 PLA2G12A TMC7 EPS15 GNB1 MTFMT HEATR5A SNAP91 CARD8 SCNN1B AHI1 DACT1 ZNF561-AS1 AGAP1 PLAGL1 COQ10B IFT22 USP9X ERC2 UBE2B
GCFC2 PPDPFL GFM2 PRKCI SLC1A1 NKIRAS2 NECAB1 IFIT1B HEPH PPM1H
